Ulnar-mammary syndrome
Homo sapiens, Enrichr library Rare Diseases AutoRIF Gene Lists

Set type: genes associated with a disease
Resource: https://amp.pharm.mssm.edu/geneshot/

Genes (63):
BMP2, BMP4, BMPR1A, BRCA1, CAD, CAST, CD4, CDK2, CDKN1A, CDKN2A, CXCR3, DDIT3, DUSP6, EOMES, FGF17, FGF4, FGF8, FGF9, FGFR1, FGFR2, FOXG1, IFNG, INSC, ISL1, JUNB,
KDM6B, LEF1, LHX2, MDM2, MSC, MYC, NPPA, NPY, PALM, PAX6, POLE, POMC, RAX, SETD7, SHH, SMAD3, SMAD4, SOX2, SP1, SYNM, TBR1, TBX1, TBX15, TBX18, TBX19,
TBX2, TBX20, TBX22, TBX3, TBX5, TBX6, TCF3, TFAP2A, TFAP2C, TGFB1, TP63, WNT1, WNT10B
